# nuclear pore transmembrane ring

Organism: Rattus norvegicus
Source: Gene Ontology annotations
Aspect: cellular component
Evidence codes: IBA biological aspect of ancestor

A subcomplex of the nuclear pore complex (NPC) that spans the nuclear membrane and anchors the NPC to the nuclear envelope. In S. cerevisiae, the transmembrane ring is composed of Pom152p, Pom34p, and Ndc1p. In vertebrates, it is composed of Gp210, Ndc1, and Pom121. Components are arranged in 8-fold symmetrical 'spokes' around the central transport channel. A single 'spoke', can be isolated and is sometime referred to as the Ndc1 complex.

Genes annotated directly (1):
- Ndc1 (NDC1 transmembrane nucleoporin): part of, IBA

Identifier: GO:0070762
Synonyms: NDC1 complex; NDC1 subcomplex
Parent terms: is a nuclear protein-containing complex; part of nuclear pore
